Gene list: PMC12439337-thnov15p9091s1.pdf-110-ENSG00000172845_SP3
Species: Homo sapiens
Database: Harmonizome dataset Rummagene Transcription Factor Associations 2026
Study: PMC12439337
Set type: transcription factor
Association: gene-transcription factor associations from automated text-mining of biomedical literature
Measurement: association by text-mining

Genes (44):
- LSR (lipolysis stimulated lipoprotein receptor)
- GIPC3 (GIPC PDZ domain containing family member 3)
- COPZ1 (coat protein complex I subunit zeta 1)
- PHYH (phytanoyl-CoA 2-hydroxylase)
- HADHA (hydroxyacyl-CoA dehydrogenase trifunctional multienzyme complex subunit alpha)
- H1-0 (H1.0 linker histone)
- SERTAD2 (SERTA domain containing 2)
- GCSAM (germinal center associated signaling and motility)
- IFT88 (intraflagellar transport 88)
- GDPD1 (glycerophosphodiester phosphodiesterase domain containing 1)
- DISP2 (dispatched RND transporter family member 2)
- AKT1 (AKT serine/threonine kinase 1)
- RMI2 (RecQ mediated genome instability 2)
- ANKRD6 (ankyrin repeat domain 6)
- TRAF6 (TNF receptor associated factor 6)
- AK9 (adenylate kinase 9)
- PRKD1 (protein kinase D1)
- PVR (PVR cell adhesion molecule)
- EMC3 (ER membrane protein complex subunit 3)
- UTRN (utrophin)
- PPP2R5D (protein phosphatase 2 regulatory subunit B'delta)
- NDUFV1 (NADH:ubiquinone oxidoreductase core subunit V1)
- SLC25A11 (solute carrier family 25 member 11)
- HCFC1R1 (host cell factor C1 regulator 1)
- HPRT1 (hypoxanthine phosphoribosyltransferase 1)
- NCOA1 (nuclear receptor coactivator 1)
- IKBKB (inhibitor of nuclear factor kappa B kinase subunit beta)
- PTPMT1 (protein tyrosine phosphatase mitochondrial 1)
- KIF3B (kinesin family member 3B)
- TMEM132E (transmembrane protein 132E)
- XPO5 (exportin 5)
- PPT1 (palmitoyl-protein thioesterase 1)
- A2M (alpha-2-macroglobulin)
- ATP6AP2 (ATPase H+ transporting accessory protein 2)
- NPEPPS (aminopeptidase puromycin sensitive)
- ATF6B (activating transcription factor 6 beta)
- CHUK (component of inhibitor of nuclear factor kappa B kinase complex)
- TRIT1 (tRNA isopentenyltransferase 1)
- TMA7 (translation machinery associated 7 homolog)
- IDH1 (isocitrate dehydrogenase (NADP(+)) 1)
- MFAP3L (microfibril associated protein 3 like)
- TWSG1 (twisted gastrulation BMP signaling modulator 1)
- ANKRD34A (ankyrin repeat domain 34A)
- DYRK2 (dual specificity tyrosine phosphorylation regulated kinase 2)
